Organism: Homo sapiens
Source: Harmonizome dataset ENCODE Transcription Factor Binding Site Profiles (part 1 of 4)
Set type: transcription factor binding site profile
Association: gene-transcription factor binding site profile associations by binding of transcription factor near transcription start site of gene in cell line
Measurement: transcription factor DNA-binding by ChIP-seq

Genes (9500):
AAAS, AACS, AADAT, AAGAB, AAK1, AAMDC, AAMP, AANAT, AAR2, AARS1, AARS2, AARSD1, AASDH, AASDHPPT, AASS, AATF, ABCA1, ABCA11P, ABCA15P, ABCA17P, ABCA3, ABCA5, ABCA7, ABCB10, ABCB6,
ABCB8, ABCC10, ABCC4, ABCC5, ABCD4, ABCE1, ABCF2, ABCF3, ABCG4, ABHD10, ABHD11, ABHD12, ABHD13, ABHD17A, ABHD17B, ABHD18, ABHD2, ABHD4, ABHD5, ABHD6, ABHD8, ABI1, ABI2, ABITRAM, ABL1,
ABL2, ABRACL, ABT1, ABTB2, ABTB3, ACAA1, ACAA2, ACAD10, ACAD11, ACAD8, ACADL, ACADM, ACADSB, ACADVL, ACAP1, ACAP2, ACAP3, ACAT1, ACAT2, ACBD3, ACBD5, ACBD7, ACD, ACE, ACER2,
ACIN1, ACLY, ACO2, ACOT12, ACOT13, ACOT8, ACOX1, ACOX3, ACOXL, ACP2, ACP6, ACSF3, ACSL6, ACSS2, ACSS3, ACTA1, ACTA2, ACTB, ACTG1, ACTL6A, ACTL6B, ACTMAP, ACTN1, ACTN3, ACTN4,
ACTR10, ACTR1A, ACTR1B, ACTR2, ACTR3, ACTR5, ACTR6, ACTR8, ACTRT3, ACVR1C, ACVR2A, ACVR2B, ACY1, ACYP1, ACYP2, ADAM10, ADAM15, ADAM17, ADAM22, ADAM9, ADAMTS10, ADAMTS15, ADAMTS17, ADAMTS19, ADAMTS2,
ADAMTS3, ADAMTS6, ADAMTS7, ADAR, ADAT1, ADAT2, ADAT3, ADCK1, ADCK2, ADCK5, ADCY1, ADCY2, ADCY5, ADCY6, ADCY8, ADCYAP1, ADD1, ADD2, ADGB, ADGRB2, ADGRB3, ADGRF3, ADGRL1, ADGRL2, ADGRV1,
ADHFE1, ADIPOR1, ADISSP, ADK, ADM, ADNP, ADNP2, ADO, ADPGK, ADPRH, ADPRM, ADPRS, ADRA2A, ADRA2B, ADRB2, ADRM1, ADSL, AEBP2, AEN, AFDN, AFDN-DT, AFF1, AFF4, AFG1L, AFG2A,
AFG3L1P, AFG3L2, AFTPH, AGAP3, AGBL2, AGBL5, AGFG2, AGL, AGMAT, AGO1, AGO2, AGO3, AGO4, AGPAT3, AGPAT4, AGPAT5, AGPS, AGTPBP1, AGTR1, AGTRAP, AHCTF1, AHCYL1, AHCYL2, AHDC1, AHI1,
AHI1-DT, AHNAK, AHSA1, AIDA, AIFM1, AIG1, AIMP2, AIRIM, AJUBA, AK3, AK5, AK7, AK8, AK9, AKAIN1, AKAP1, AKAP10, AKAP11, AKAP12, AKAP13, AKAP8, AKAP8L, AKAP9, AKIP1, AKIRIN1,
AKIRIN2, AKR1A1, AKR1B1, AKR7A2, AKT1S1, AKT2, AKTIP, ALAD, ALAS1, ALCAM, ALDH16A1, ALDH1L1, ALDH1L2, ALDH2, ALDH3A2, ALDH4A1, ALDH6A1, ALDH7A1, ALDH9A1, ALDOA, ALDOC, ALG12, ALG14, ALG2, ALG3,
ALG5, ALG8, ALG9, ALK, ALKBH1, ALKBH4, ALKBH5, ALKBH6, ALKBH7, ALKBH8, ALMS1, ALOXE3, ALS2, ALX1, ALYREF, AMACR, AMD1, AMDHD1, AMDHD2, AMER2, AMER3, AMIGO1, AMMECR1L, AMN1, AMOTL1,
AMOTL2, AMPD2, AMT, AMZ2, ANAPC1, ANAPC10, ANAPC11, ANAPC13, ANAPC15, ANAPC16, ANAPC2, ANAPC4, ANAPC5, ANAPC7, ANG, ANGEL1, ANGEL2, ANGPTL2, ANGPTL5, ANK1, ANK2, ANKFY1, ANKHD1, ANKHD1-EIF4EBP3, ANKIB1,
ANKMY1, ANKMY2, ANKRA2, ANKRD1, ANKRD10, ANKRD11, ANKRD12, ANKRD13A, ANKRD13B, ANKRD13C, ANKRD13C-DT, ANKRD13D, ANKRD16, ANKRD17, ANKRD18A, ANKRD24, ANKRD28, ANKRD31, ANKRD34A, ANKRD34C, ANKRD35, ANKRD36, ANKRD37, ANKRD39, ANKRD40,
ANKRD42, ANKRD44, ANKRD45, ANKRD46, ANKRD49, ANKRD50, ANKRD52, ANKRD54, ANKRD9, ANKS1A, ANKS3, ANKZF1, ANLN, ANO8, ANP32A, ANP32E, ANTKMT, ANTXR1, ANTXR2, ANXA5, ANXA7, AOPEP, AOX1, AP1AR, AP1B1,
AP1G1, AP1M1, AP1M2, AP1S1, AP1S2, AP1S3, AP2A1, AP2A2, AP2B1, AP2M1, AP2S1, AP3B1, AP3B2, AP3D1, AP3M1, AP3M2, AP3S1, AP3S2, AP4B1, AP4E1, AP4M1, AP4S1, AP5M1, AP5Z1, APAF1,
APBA1, APBA3, APBB1, APBB2, APBB3, APC, APEH, APEX1, APH1A, API5, APLF, APLP1, APLP2, APMAP, APOE, APOLD1, APOM, APOO, APP, APPBP2, APPL1, APPL2, APRT, APTX, AQP3,
AQR, ARB2A, ARCN1, AREL1, ARF1, ARF3, ARF4, ARF5, ARF6, ARFGAP1, ARFGAP2, ARFGAP3, ARFGEF1, ARFGEF2, ARFGEF3, ARFIP1, ARFIP2, ARFRP1, ARHGAP1, ARHGAP10, ARHGAP11B, ARHGAP12, ARHGAP19, ARHGAP19-SLIT1, ARHGAP21,
ARHGAP23, ARHGAP24, ARHGAP26, ARHGAP31, ARHGAP33, ARHGAP42, ARHGAP44, ARHGAP5, ARHGAP5-AS1, ARHGDIA, ARHGEF1, ARHGEF10, ARHGEF12, ARHGEF17, ARHGEF18, ARHGEF19, ARHGEF2, ARHGEF25, ARHGEF37, ARHGEF39, ARHGEF40, ARID1A, ARID1B, ARID2, ARID3A,
ARID3B, ARID4A, ARID4B, ARID5A, ARIH1, ARIH2, ARIH2OS, ARK2C, ARK2N, ARL11, ARL13B, ARL14EP, ARL15, ARL16, ARL2, ARL2-SNX15, ARL2BP, ARL3, ARL4A, ARL4C, ARL5A, ARL5B, ARL6, ARL6IP1, ARL6IP4,
ARL6IP5, ARL6IP6, ARL8A, ARL8B, ARL9, ARMC1, ARMC10, ARMC2, ARMC5, ARMC6, ARMC7, ARMC9, ARMCX5, ARMCX5-GPRASP2, ARMH3, ARMH4, ARNT, ARPC1A, ARPC1B, ARPC2, ARPC3, ARPC4, ARPC4-TTLL3, ARPC5, ARPC5L,
ARPP19, ARRB2, ARRDC1-AS1, ARRDC3, ARRDC4, ARSA, ARSK, ART5, ARV1, ASAH1, ASAP2, ASAP3, ASB1, ASB13, ASB16-AS1, ASB3, ASB6, ASB7, ASB8, ASCC1, ASCC2, ASCC3, ASCL4, ASF1A, ASGR1,
ASH1L, ASH2L, ASIC1, ASIC2, ASL, ASNS, ASPHD1, ASPHD2, ASPM, ASPSCR1, ASS1, ASTE1, ASTN2, ASXL1, ATAD1, ATAD2, ATAD2B, ATAD3A, ATAD3B, ATAD5, ATE1, ATF1, ATF2, ATF4, ATF5,
ATF6, ATF6B, ATF7IP2, ATG101, ATG12, ATG13, ATG14, ATG16L1, ATG2A, ATG2B, ATG3, ATG4A, ATG4B, ATG4C, ATG4D, ATG5, ATG9A, ATIC, ATM, ATMIN, ATN1, ATOH1, ATOSA, ATOSB, ATOX1,
ATP10D, ATP11B, ATP13A1, ATP13A2, ATP1A1, ATP1B3, ATP23, ATP2A2, ATP2B4, ATP5F1A, ATP5F1B, ATP5F1C, ATP5F1D, ATP5MC1, ATP5MC2, ATP5MC3, ATP5ME, ATP5MF, ATP5MF-PTCD1, ATP5MG, ATP5MK, ATP5PB, ATP5PD, ATP5PF, ATP6AP1,
ATP6V0A2, ATP6V0B, ATP6V0C, ATP6V0D1, ATP6V0E1, ATP6V0E2, ATP6V1A, ATP6V1B2, ATP6V1C1, ATP6V1D, ATP6V1E1, ATP6V1G1, ATP6V1G2, ATP6V1H, ATP8A1, ATP8B1, ATP8B2, ATPAF2, ATPSCKMT, ATR, ATRAID, ATRIP, ATRNL1, ATXN1, ATXN10,
ATXN1L, ATXN2L, ATXN3, ATXN7L2, ATXN7L3B, AUH, AUNIP, AUP1, AURKA, AURKAIP1, AURKB, AUTS2, AVL9, AXDND1, AXIN2, AXL, AZI2, AZIN1, AZIN2, B3GALNT2, B3GALT4, B3GALT5-AS1, B3GALT6, B3GAT3, B3GNT2,
B3GNT5, B3GNT9, B4GALT2, B4GALT3, B4GALT5, B4GALT6, B4GALT7, B9D1, BABAM2, BACE1, BACH2, BAD, BAG1, BAG2, BAG3, BAG4, BAG5, BAHD1, BAIAP3, BANF1, BAP1, BARD1, BARHL1, BASP1, BASP1-AS1,
BAX, BAZ1A, BAZ1B, BAZ2A, BAZ2B, BBIP1, BBLN, BBOF1, BBS1, BBS12, BBS2, BBS4, BBS5, BBS7, BBS9, BBX, BCAP29, BCAR3, BCAS2, BCAS3, BCAS4, BCAT1, BCAT2, BCCIP, BCDIN3D,
BCKDHA, BCKDHB, BCKDK, BCL10, BCL11A, BCL11B, BCL2L1, BCL2L11, BCL2L12, BCL2L13, BCL2L2, BCL2L2-PABPN1, BCL3, BCL6, BCL7B, BCL7C, BCL9, BCL9L, BCLAF1, BCS1L, BDNF, BDNF-AS, BDP1, BECN1, BEND5,
BEND6, BET1, BET1L, BEX1, BFAR, BHLHE40, BICD1, BICD2, BICDL1, BICDL2, BICRA, BID, BIK, BIN1, BIN3, BIRC5, BIRC6, BIVM, BKGD, BLCAP, BLM, BLMH, BLOC1S1, BLOC1S1-RDH5, BLOC1S2,
BLOC1S3, BLOC1S5, BLOC1S5-TXNDC5, BLOC1S6, BLTP2, BLTP3A, BLTP3B, BLZF1, BMAL1, BMAL2, BMF, BMI1, BMP1, BMP2, BMP2K, BMP4, BMP6, BMP7, BMPER, BMPR1A, BMPR2, BMS1, BMS1P4, BNC2, BNIP1,
BNIP2, BNIP3L, BOC, BOD1, BOD1L1, BOLA3, BOLA3-DT, BOP1, BORA, BORCS5, BORCS6, BORCS8, BORCS8-MEF2B, BPGM, BPNT1, BPNT2, BPTF, BRAF, BRAP, BRAT1, BRCA1, BRCA2, BRD10, BRD3OS, BRD8,
BRD9, BRINP1, BRINP2, BRIX1, BRK1, BRMS1, BROX, BRPF1, BRPF3, BRSK2, BRWD1, BSCL2, BSDC1, BSG, BSN, BSN-DT, BSX, BTBD1, BTBD10, BTBD3, BTBD7, BTBD9, BTD, BTF3L4, BTG1,
BTRC, BUB1, BUB1B, BUB3, BUD13, BUD23, BUD31, BYSL, BZW1, BZW2, C10orf67, C10orf88, C10orf95, C11orf24, C11ORF48, C11orf52, C11orf58, C11orf65, C11orf68, C11orf71, C12orf42, C12orf43, C12orf57, C12orf60, C14orf119,
C15orf40, C16orf46, C16orf86, C17orf100, C17orf107, C17orf75, C18ORF21, C18orf32, C18orf54, C19orf25, C19orf33, C19orf44, C19orf47, C19orf48P, C19orf53, C19orf73, C1D, C1orf115, C1orf122, C1orf159, C1orf174, C1orf21, C1orf210, C1orf35, C1orf50,
C1orf52, C1orf87, C1orf94, C1QBP, C1QL2, C20orf96, C21orf58, C22orf23, C22orf39, C22orf46P, C2CD2L, C2CD4A, C2CD5, C2orf15, C2orf68, C2orf69, C2orf76, C3orf18, C3orf38, C3orf52, C3orf70, C4orf33, C4orf46, C5orf15, C5orf22,
C5orf24, C6orf118, C6orf120, C6orf132, C6orf141, C6orf52, C6orf62, C6orf89, C7orf57, C8G, C8orf44, C8orf44-SGK3, C8orf48, C8orf58, C8orf76, C8orf82, C9orf163, C9orf40, C9orf43, C9orf72, C9orf78, C9orf85, CA11, CA14, CA2,
CAAP1, CAB39, CAB39L, CABCOCO1, CABIN1, CABLES1, CABP1, CABYR, CACFD1, CACHD1, CACNA1B, CACNA1G, CACNA2D1, CACNB1, CACNB2, CACNB3, CACNG2, CACNG3, CACNG8, CACTIN, CACUL1, CACYBP, CAD, CADM1, CADM2,
CADM3, CADPS, CADPS2, CAGE1, CALB1, CALCOCO1, CALCOCO2, CALD1, CALM1, CALM2, CALM3, CALR, CALR3, CALU, CAMK1D, CAMK2D, CAMK2G, CAMK2N1, CAMK2N2, CAMKK2, CAMKMT, CAMKV, CAMLG, CAMSAP1, CAMSAP2,
CAMSAP3, CAMTA1, CAMTA2, CAND1, CANX, CAP1, CAPN1, CAPN10, CAPN15, CAPN5, CAPN7, CAPNS1, CAPRIN1, CAPS2, CAPZA1, CAPZA2, CAPZB, CARF, CARHSP1, CARMIL1, CARMIL3, CARNMT1, CARS1, CARS2, CARTPT,
CASC15, CASC2, CASC3, CASD1, CASKIN1, CASKIN2, CASP2, CASP3, CASP6, CASP7, CASP8AP2, CASP9, CAST, CASTOR1, CASZ1, CATSPERD, CATSPERG, CATSPERQ, CATSPERZ, CAVIN1, CBARP, CBFA2T2, CBL, CBLB, CBLN1,
CBR4, CBS, CBX1, CBX2, CBX3, CBX3P2, CBX5, CBX6, CBY1, CC2D1B, CC2D2B, CCAR1, CCAR2, CCDC102B, CCDC106, CCDC107, CCDC112, CCDC12, CCDC121, CCDC124, CCDC126, CCDC13, CCDC136, CCDC137, CCDC138,
CCDC14, CCDC142, CCDC146, CCDC148, CCDC15, CCDC150, CCDC157, CCDC159, CCDC163, CCDC169, CCDC169-SOHLH2, CCDC171, CCDC18, CCDC180, CCDC184, CCDC186, CCDC191, CCDC24, CCDC25, CCDC28A, CCDC28B, CCDC32, CCDC34, CCDC38, CCDC39,
CCDC40, CCDC43, CCDC47, CCDC50, CCDC51, CCDC57, CCDC59, CCDC6, CCDC60, CCDC61, CCDC66, CCDC69, CCDC7, CCDC71L, CCDC77, CCDC8, CCDC81, CCDC82, CCDC85A, CCDC85B, CCDC85C, CCDC86, CCDC87, CCDC88A, CCDC88C,
CCDC9, CCDC90B, CCDC92, CCDC93, CCDC97, CCM2, CCN1, CCN2, CCNA1, CCNA2, CCNB1, CCNB1IP1, CCNB2, CCNC, CCND1, CCND2, CCND3, CCNDBP1, CCNE2, CCNF, CCNG1, CCNG2, CCNI, CCNJL, CCNK,
CCNL1, CCNL2, CCNO, CCNT1, CCNT2, CCP110, CCPG1, CCR10, CCS, CCSAP, CCSER2, CCT2, CCT3, CCT4, CCT5, CCT6A, CCT6A2P, CCT6A3P, CCT7, CCT8, CD164, CD200, CD24, CD276, CD2AP,
CD2BP2, CD320, CD46, CD47, CD55, CD58, CD63, CD68, CD70, CD9, CDADC1, CDAN1, CDC123, CDC14A, CDC16, CDC20, CDC20B, CDC25A, CDC25B, CDC25C, CDC26, CDC27, CDC34, CDC37, CDC37L1,
CDC40, CDC42, CDC42BPA, CDC42BPG, CDC42EP1, CDC42EP2, CDC42EP3, CDC42EP4, CDC42SE1, CDC42SE2, CDC45, CDC50A, CDC50B, CDC5L, CDC6, CDC7, CDC73, CDCA2, CDCA3, CDCA4, CDCA5, CDCA7, CDCA7L, CDCA8, CDH1,
CDH22, CDH24, CDH3, CDH9, CDHR1, CDHR2, CDIN1, CDIP1, CDIPT, CDK1, CDK10, CDK11A, CDK11B, CDK12, CDK13, CDK18, CDK19, CDK2, CDK20, CDK2AP1, CDK2AP2, CDK4, CDK5, CDK5RAP1, CDK5RAP2,
CDK5RAP3, CDK6, CDK7, CDK8, CDK9, CDKL1, CDKL2, CDKL3, CDKL5, CDKN1B, CDKN1C, CDKN2A, CDKN2AIP, CDKN2B, CDKN2B-AS1, CDKN2C, CDKN2D, CDNF, CDO1, CDON, CDR2, CDR2L, CDS1, CDS2, CDT1,
CDV3, CDYL2, CEBPB, CEBPD, CEBPG, CEBPZ, CECR3, CEL, CELF1, CELF3, CELF4, CELF6, CELSR3, CEMIP, CEMIP2, CEMP1, CENATAC, CENPB, CENPBD1P, CENPC, CENPE, CENPF, CENPH, CENPL, CENPM,
CENPN, CENPO, CENPP, CENPQ, CENPT, CENPU, CENPW, CEP104, CEP112, CEP120, CEP126, CEP128, CEP131, CEP135, CEP15, CEP152, CEP162, CEP164, CEP170, CEP170B, CEP192, CEP250, CEP290, CEP295, CEP350,
CEP41, CEP43, CEP44, CEP55, CEP57, CEP57L1, CEP63, CEP70, CEP76, CEP83, CEP85, CEP89, CEP95, CEPT1, CERKL, CERS1, CERS4, CERS5, CERS6, CERT1, CES2, CETN4P, CFAP119, CFAP144, CFAP161,
CFAP184, CFAP20, CFAP206, CFAP210, CFAP221, CFAP251, CFAP263, CFAP276, CFAP298, CFAP299, CFAP36, CFAP410, CFAP43, CFAP44, CFAP46, CFAP47, CFAP52, CFAP53, CFAP57, CFAP58, CFAP61, CFAP65, CFAP68, CFAP69, CFAP70,
CFAP73, CFAP74, CFAP77, CFAP90, CFAP91, CFAP95, CFAP97, CFAP97D1, CFDP1, CFL1, CFL1P1, CFP, CGGBP1, CGN, CGNL1, CGRRF1, CHAC1, CHAC2, CHAF1A, CHAF1B, CHAMP1, CHAT, CHCHD1, CHCHD10, CHCHD3,
CHCHD4, CHCHD5, CHCHD6, CHCHD7, CHD1, CHD1L, CHD2, CHD3, CHD4, CHD7, CHD8, CHD9, CHDH, CHEK1, CHEK2, CHERP, CHFR, CHGA, CHGB, CHIC2, CHKA, CHKB, CHKB-CPT1B, CHLSN, CHMP1A,
CHMP1B, CHMP2A, CHMP2B, CHMP3, CHMP4A, CHMP4B, CHMP4C, CHMP5, CHN1, CHN2, CHORDC1, CHP1, CHPF, CHPF2, CHRAC1, CHRD, CHRNA7, CHRNB1, CHRNB2, CHRNE, CHST11, CHST12, CHST14, CHST15, CHST2,
CHST6, CHSY1, CHTF18, CHTF8, CHTOP, CHUK, CHURC1, CHURC1-FNTB, CIAO1, CIAO2A, CIAO2B, CIAO3, CIAPIN1, CIART, CIB1, CIB2, CIBAR1, CIBAR1-DT, CIDECP1, CILK1, CIMAP3, CIMIP1, CIMIP5, CINP, CIP2A,
CIPC, CIRBP, CIRBP-AS1, CIRSR, CISD1, CISD3, CISH, CITED2, CIZ1, CKAP2L, CKAP5, CKB, CKS1B, CKS2, CLASP1, CLASRP, CLBA1, CLCF1, CLCN2, CLCN3, CLCN5, CLCN6, CLCN7, CLDN1, CLDN4,
CLDN6, CLDN7, CLDN9, CLDND1, CLDND2, CLEC16A, CLHC1, CLIC4, CLIP1, CLIP2, CLK1, CLK2, CLK4, CLMN, CLN3, CLN5, CLN6, CLN8, CLNS1A, CLP1, CLPB, CLPP, CLPTM1, CLPTM1L, CLPX,
CLSPN, CLSTN1, CLSTN3, CLTA, CLTB, CLTC, CLTCL1, CLU, CLUHP3, CLUL1, CLVS1, CLYBL, CMBL, CMC2, CMPK1, CMSS1, CMTM3, CMTM6, CMTR1, CNBP, CNGA3, CNIH3, CNIH4, CNKSR3, CNMD,
CNN2, CNN3, CNNM2, CNNM3, CNOT1, CNOT10, CNOT12, CNOT2, CNOT4, CNOT6, CNOT6L, CNOT7, CNOT8, CNOT9, CNP, CNPPD1, CNPY2, CNPY3, CNPY4, CNRIP1, CNST, CNTD1, CNTN1, CNTN5, CNTNAP2,
CNTNAP5, CNTROB, COA1, COA3, COA4, COA5, COA6, COA8, COASY, COBL, COBLL1, COG1, COG2, COG3, COG4, COG5, COG6, COG7, COG8, COL12A1, COL13A1, COL1A1, COL1A2, COL21A1, COL26A1,
COL5A1, COL5A3, COL6A1, COL6A4P1, COL9A2, COL9A3, COMMD1, COMMD10, COMMD2, COMMD3, COMMD3-BMI1, COMMD4, COMMD5, COMMD6, COMMD7, COMMD8, COMMD9, COMTD1, COP1, COPA, COPB1, COPB2, COPE, COPG1, COPS2,
COPS3, COPS4, COPS5, COPS6, COPS7A, COPS7B, COPS8, COPS9, COPZ1, COPZ2, COQ10A, COQ10B, COQ2, COQ4, COQ5, COQ6, COQ8B, COQ9, CORIN, CORO1C, CORO2B, COTL1, COX10, COX11, COX14,
COX15, COX16, COX17, COX18, COX19, COX20, COX4I1, COX5A, COX5B, COX6A1, COX6B1, COX6C, COX7A2, COX7A2L, COX7C, COX8A, COXFA4, COXFA4L2, CPAMD8, CPAP, CPD, CPEB1, CPEB2, CPEB3, CPEB4,
CPLANE1, CPLANE2, CPLX1, CPLX2, CPNE1, CPNE4, CPNE7, CPNE8, CPNE9, CPOX, CPSF1, CPSF2, CPSF3, CPSF4, CPSF7, CPT1A, CPT1C, CPT2, CPXM1, CRABP2, CRADD, CRAMP1, CRAT, CRB3, CRCP,
CREB1, CREB3, CREB3L1, CREB3L2, CREBL2, CREBRF, CREBZF, CREG1, CREG2, CRELD2, CRH, CRIM1, CRIP2, CRIPT, CRIPTO, CRK, CRKL, CRLF3, CRLS1, CRMP1, CROCC, CRTC2, CRY1, CRY2, CRYM,
CRYZL1, CS, CSAD, CSDE1, CSK, CSKMT, CSMD2, CSNK1A1, CSNK1G1, CSNK1G2, CSPP1, CSRNP1, CSRNP2, CSRP2, CSTB, CSTF1, CSTF2, CSTF2T, CSTF3, CSTPP1, CT62, CTBP1, CTBP1-DT, CTBP2, CTC1,
CTCF, CTDNEP1, CTDP1, CTDSP1, CTDSP2, CTF1, CTH, CTIF, CTNNA2, CTNNAL1, CTNNB1, CTNNBIP1, CTNNBL1, CTNND1, CTNND2, CTNS, CTPS1, CTR9, CTSA, CTSC, CTSD, CTSV, CTTN, CTTNBP2, CTTNBP2NL,
CTU1, CTU2, CTXN2, CUEDC2, CUL2, CUL3, CUL4A, CUL5, CUL7, CUL9, CUTA, CUTC, CUX2, CWC15, CWC22, CWC25, CWC27, CWF19L2, CXADR, CXorf38, CXorf58, CXXC1, CXXC4, CXXC5, CYB561,
CYB561A3, CYB561D1, CYB561D2, CYB5A, CYB5B, CYB5D1, CYB5D2, CYB5R1, CYB5R4, CYB5R5, CYBA, CYBC1, CYBRD1, CYC1, CYFIP1, CYLD, CYP20A1, CYP27B1, CYP2S1, CYP39A1, CYP46A1, CYP4V2, CYP51A1, CYRIB, CYSRT1,
CYSTM1, CYTH2, DAAM1, DAB2, DACH1, DACT1, DACT3, DAD1, DAG1, DAGLB, DALRD3, DANCR, DAP3, DAPK3, DARS1, DARS2, DAZAP1, DAZAP2, DBF4, DBF4B, DBI, DBN1, DBNDD1, DBNL, DBP,
DBR1, DBT, DBX1, DCAF1, DCAF10, DCAF11, DCAF12, DCAF13, DCAF16, DCAF17, DCAF4, DCAF5, DCAF6, DCAF7, DCAF8, DCAKD, DCBLD1, DCBLD2, DCDC1, DCHS1, DCK, DCLK1, DCLRE1A, DCLRE1B, DCP1A,
DCP1B, DCP2, DCPH1, DCPS, DCTN1, DCTN2, DCTN3, DCTN4, DCTN5, DCTN6, DCTPP1, DCUN1D2, DCUN1D4, DCUN1D5, DCXR, DDA1, DDAH2, DDB1, DDB2, DDI2, DDIAS, DDIT3, DDIT4, DDN, DDOST,
DDX1, DDX10, DDX12P, DDX18, DDX19A, DDX19B, DDX20, DDX21, DDX23, DDX24, DDX25, DDX31, DDX39A, DDX39B, DDX3X, DDX3Y, DDX41, DDX42, DDX46, DDX47, DDX49, DDX5, DDX50, DDX51, DDX54,
DDX55, DDX56, DDX59, DDX6, DDX60L, DEDD, DEDD2, DEF8, DEK, DELE1, DENND10, DENND10P1, DENND11, DENND1A, DENND1B, DENND2B, DENND2C, DENND4A, DENND4B, DENND5B, DENND6B, DENR, DEPDC1, DEPDC1B, DEPDC4,
DEPDC5, DEPDC7, DEPTOR, DERA, DERL1, DERL3, DESI1, DESI2, DFFA, DFFB, DGAT1, DGCR2, DGCR6, DGCR6L, DGCR8, DGKZ, DGLUCY, DGUOK, DHCR24, DHCR7, DHDDS, DHFR, DHFR2, DHODH, DHPS,
DHRS1, DHRS11, DHRS13, DHRS3, DHRS4, DHRS4-AS1, DHRS4L1, DHTKD1, DHX15, DHX29, DHX30, DHX33, DHX34, DHX35, DHX37, DHX38, DHX40, DHX57, DHX8, DIABLO, DIAPH1, DIAPH3, DICER1, DICER1-AS1, DIDO1,
DIMT1, DIP2A, DIP2B, DIP2C, DIPK1A, DIPK1B, DIPK2A, DIS3, DIS3L2, DISC1, DISP1, DISP2, DISP3, DIXDC1, DKFZP434J0226, DKK3, DKKL1, DLAT, DLD, DLEC1, DLEU1, DLEU2, DLG1, DLG2, DLG4,
DLG5, DLGAP5, DLL3, DLST, DLX2, DMAC1, DMAC2L, DMAP1, DMC1, DMRTA1, DMTF1, DMWD, DMXL1, DMXL2, DNA2, DNAAF1, DNAAF10, DNAAF11, DNAAF19, DNAAF2, DNAAF3, DNAAF4-CCPG1, DNAAF5, DNAAF8, DNAAF9,
DNAH1, DNAH10, DNAH11, DNAH12, DNAH3, DNAH6, DNAH7, DNAH9, DNAI1, DNAI3, DNAI4, DNAI7, DNAJA1, DNAJA2, DNAJA3, DNAJB1, DNAJB11, DNAJB12, DNAJB14, DNAJB2, DNAJB5, DNAJB6, DNAJB9, DNAJC1, DNAJC10,
DNAJC11, DNAJC13, DNAJC14, DNAJC15, DNAJC16, DNAJC17, DNAJC18, DNAJC2, DNAJC24, DNAJC25, DNAJC25-GNG10, DNAJC27, DNAJC27-AS1, DNAJC28, DNAJC3, DNAJC30, DNAJC4, DNAJC5, DNAJC7, DNAJC8, DNAJC9, DNAJC9-AS1, DNAL1, DNAL4, DNALI1,
DNASE1L2, DNER, DNLZ, DNM1, DNM1L, DNM2, DNM3, DNMBP, DNMT1, DNMT3A, DNMT3B, DNPEP, DNPH1, DNTTIP1, DNTTIP2, DOC2B, DOCK4, DOCK5, DOCK7, DOCK9, DOK1, DOK5, DOK6, DOLK, DOLPP1,
DONSON, DOP1A, DORIP1, DOT1L, DPAGT1, DPCD, DPF1, DPF2, DPF3, DPH1, DPH2, DPH3, DPH5, DPH7, DPM1, DPM2, DPM3, DPP3, DPP8, DPP9, DPPA4, DPY19L1, DPY19L2, DPY19L2P3, DPY19L3,
DPY19L4, DPYD, DPYSL2, DPYSL3, DPYSL4, DPYSL5, DR1, DRAM2, DRAP1, DRAXIN, DRC1, DRC10, DRC2, DRC3, DRC4, DRC5, DRC8, DRC9, DRD2, DRD3, DRG1, DRG2, DROSHA, DSCC1, DSN1,
DSP, DSTN, DSTYK, DTD1, DTD2, DTL, DTNA, DTWD1, DTX3, DTX3L, DTX4, DTYMK, DUS1L, DUS3L, DUS4L, DUSP1, DUSP10, DUSP11, DUSP12, DUSP14, DUSP15, DUSP16, DUSP18, DUSP19, DUSP23,
DUSP28, DUSP3, DUSP4, DUSP6, DUSP7, DUT, DVL1, DVL2, DVL3, DXO, DYDC1, DYDC2, DYM, DYNC1H1, DYNC1I1, DYNC1I2, DYNC1LI1, DYNC1LI2, DYNC2H1, DYNC2I1, DYNC2I2, DYNC2LI1, DYNLL1, DYNLL2, DYNLRB1,
DYNLRB2, DYNLT1, DYNLT2, DYNLT2B, DYRK1A, DYRK1B, DYRK2, DYRK3, DYSF, DZANK1, DZIP1L, DZIP3, E2F1, E2F3, E2F4, E2F5, E2F7, E2F8, E4F1, EAF1, EAF2, EARS2, EBAG9, EBF1, EBNA1BP2,
EBPL, ECD, ECE1, ECE2, ECH1, ECHDC1, ECHS1, ECI1, ECI2, ECPAS, ECRG4, ECSIT, EDC3, EDC4, EDEM2, EDEM3, EDF1, EDRF1, EEA1, EED, EEF1A1, EEF1AKMT2, EEF1AKMT3, EEF1B2, EEF1D,
EEF1E1, EEF1E1-BLOC1S5, EEF1G, EEF2, EEF2K, EEF2KMT, EEFSEC, EEIG1, EEPD1, EFCAB10, EFCAB11, EFCAB12, EFCAB14, EFCAB6, EFCAB7, EFEMP1, EFHC1, EFL1, EFNA1, EFNA4, EFNA5, EFNB2, EFNB3, EFR3B, EFS,
EFTUD2, EGFEM1P, EGFLAM, EGR1, EGR3, EGR4, EHBP1L1, EHD1, EHD3, EHD4, EHMT1, EI24, EID2, EID2B, EIF1, EIF1AD, EIF1B, EIF2A, EIF2AK1, EIF2AK2, EIF2AK3, EIF2B1, EIF2B2, EIF2B3, EIF2B4,
EIF2B5, EIF2D, EIF2S1, EIF2S2, EIF3A, EIF3B, EIF3D, EIF3E, EIF3F, EIF3G, EIF3I, EIF3J, EIF3K, EIF3L, EIF3M, EIF4A1, EIF4A2, EIF4A3, EIF4B, EIF4E, EIF4E1B, EIF4E2, EIF4EBP1, EIF4EBP2, EIF4EBP3,
EIF4ENIF1, EIF4G1, EIF4G2, EIF4H, EIF5, EIF5A, EIF5B, EIF6, EIPR1, ELAC1, ELAC2, ELAPOR1, ELAPOR2, ELAVL1, ELAVL2, ELAVL3, ELK4, ELL, ELL2, ELL3, ELMO2, ELMOD1, ELMOD2, ELMOD3, ELOA,
ELOB, ELOC, ELOF1, ELOVL1, ELOVL4, ELOVL5, ELOVL6, ELP1, ELP2, ELP3, ELP5, EMC1, EMC10, EMC2, EMC3, EMC4, EMC6, EMC7, EMC8, EMC9, EME1, EME2, EMG1, EML2, EML3,
EML4, EML6, EMSY, EMX2, ENAH, ENC1, ENDOD1, ENDOV, ENKD1, ENKUR, ENO1, ENO1-AS1, ENO3, ENO4, ENOPH1, ENOX1, ENPP5, ENSA, ENTPD3, ENTPD3-AS1, ENTPD5, ENTPD6, ENTPD7, ENTPD8, ENTR1

Gene set: SIN3A_H1-hESC_hg19_1
